Organism: Drosophila melanogaster
Source: Alliance of Genome Resources disease annotations
Evidence codes: IEA electronic annotation

Associated genes (3):
- Nep1 (Neprilysin 1): implicated via orthology, IEA based on PHEX (Hsa)
- CG31145 (uncharacterized protein): marker via orthology, IEA based on FAM20C (Hsa)
- Nep4 (Neprilysin 4): implicated via orthology, IEA based on PHEX (Hsa), Phex (Mmu)

Disease: X-linked hypophosphatemic rickets
A rickets that has material basis in X-linked mutations in the PHEX gene that lead to increased circulating levels of FGF-23, a phosphate-regulating hormone (phosphatonin), that leads to reduced renal phosphate reabsorption and consequently abnormal bone mineralization.
Identifier: DOID:0050445
Synonyms: FAMILIAL X-LINKED HYPOPHOSPHATEMIC VITAMIN D REFRACTORY RICKETS; XLH; XLHR; X-linked dominant hypophosphatemic rickets; X-linked hypophosphatemia; X-linked vitamin D resistant rickets
Parent terms: is a X-linked dominant disease; is a Familial Hypophosphatemic Rickets
